GO term: regulation of presynaptic cytosolic calcium ion concentration
Species: Macaca mulatta
Database: Gene Ontology annotations
Description: Any process that regulates the concentration of calcium in the presynaptic cytosol.
Identifier: GO:0099509
Synonyms: regulation of presynaptic cytosolic calcium levels
Parent terms: is a regulation of cytosolic calcium ion concentration; is a neuron cellular homeostasis
Aspect: biological process
Evidence codes: IBA biological aspect of ancestor; IEA electronic annotation

Genes annotated directly (3):
- CNR1 (cannabinoid receptor 1): involved in, IEA
- SV2B (synaptic vesicle glycoprotein 2B): involved in, IBA
- KCNH1 (potassium voltage-gated channel subfamily H member 1): involved in, IBA
